Organism: Homo sapiens
Source: Harmonizome dataset Phosphosite Textmining Biological Term Annotations
Set type: biological term
Association: protein-biological term associations by occurrence of biological term in abstracts of publications describing phosphosite on protein
Measurement: association by text-mining

Genes (49):
- MAPK14 (mitogen-activated protein kinase 14)
- AKT2 (AKT serine/threonine kinase 2)
- PPP2R5B (protein phosphatase 2 regulatory subunit B'beta)
- NOS3 (nitric oxide synthase 3)
- PTEN (phosphatase and tensin homolog)
- PRKCD (protein kinase C delta)
- IRAK1 (interleukin 1 receptor associated kinase 1)
- PRKAA2 (protein kinase AMP-activated catalytic subunit alpha 2)
- CAMK2A (calcium/calmodulin dependent protein kinase II alpha)
- GSK3A (glycogen synthase kinase 3 alpha)
- MAPKAPK2 (MAPK activated protein kinase 2)
- IRS1 (insulin receptor substrate 1)
- CHEK1 (checkpoint kinase 1)
- PRKCZ (protein kinase C zeta)
- PRKAA1 (protein kinase AMP-activated catalytic subunit alpha 1)
- RPS6 (ribosomal protein S6)
- MAPK1 (mitogen-activated protein kinase 1)
- BAD (BCL2 associated agonist of cell death)
- GSK3B (glycogen synthase kinase 3 beta)
- PRKCE (protein kinase C epsilon)
- PTK2 (protein tyrosine kinase 2)
- TP53 (tumor protein p53)
- AKT3 (AKT serine/threonine kinase 3)
- EIF4G1 (eukaryotic translation initiation factor 4 gamma 1)
- GYS1 (glycogen synthase 1)
- FOXO3 (forkhead box O3)
- MTOR (mechanistic target of rapamycin kinase)
- TBC1D4 (TBC1 domain family member 4)
- IGF1R (insulin like growth factor 1 receptor)
- AKT1 (AKT serine/threonine kinase 1)
- MDM2 (MDM2 proto-oncogene)
- CDK1 (cyclin dependent kinase 1)
- INSR (insulin receptor)
- TSC2 (TSC complex subunit 2)
- MAPK8 (mitogen-activated protein kinase 8)
- CHEK2 (checkpoint kinase 2)
- PAK1 (p21 (RAC1) activated kinase 1)
- CAMK1 (calcium/calmodulin dependent protein kinase I)
- FLNC (filamin C)
- APPL1 (adaptor protein, phosphotyrosine interacting with PH domain and leucine zipper 1)
- PDPK1 (3-phosphoinositide dependent protein kinase 1)
- FOXO1 (forkhead box O1)
- LTB4R (leukotriene B4 receptor)
- MAPT (microtubule associated protein tau)
- RPS6KB1 (ribosomal protein S6 kinase B1)
- ACACB (acetyl-CoA carboxylase beta)
- CREB1 (cAMP responsive element binding protein 1)
- STAT3 (signal transducer and activator of transcription 3)
- MAPK3 (mitogen-activated protein kinase 3)

Gene set: thr308
